GO term: carbonate dehydratase activity
Species: Nakaseomyces glabratus CBS 138
Database: Gene Ontology annotations
Description: Catalysis of the reaction: hydrogencarbonate + H+ = CO2 + H2O.
Identifier: GO:0004089
Synonyms: carbonic anhydrase activity
Parent terms: is a hydro-lyase activity
Aspect: molecular function
Evidence codes: IDA direct assay

Genes annotated directly (1):
- NCE103 (carbonate dehydratase NCE103): enables, IDA PMID:22209456; IDA PMID:23511020; IDA PMID:20129782
